# Noonan syndrome 3

Organism: Danio rerio
Source: Alliance of Genome Resources disease annotations
Evidence codes: IEA electronic annotation

A Noonan syndrome that has material basis in heterozygous mutation in the KRAS gene.

Associated genes (5):
- zgc:55558 (zgc:55558): implicated via orthology, IEA based on Ras85D (Dme)
- kras (KRas proto-oncogene, GTPase): implicated via orthology, IEA based on KRAS (Hsa)
- nras (NRAS proto-oncogene, GTPase): implicated via orthology, IEA based on Ras85D (Dme)
- hrasa (HRas proto-oncogene, GTPase a): implicated via orthology, IEA based on Ras85D (Dme)
- hrasb (HRas proto-oncogene, GTPase b): implicated via orthology, IEA based on Ras85D (Dme)

Identifier: DOID:0060581
Synonyms: NS3
Parent terms: is a autosomal dominant disease; is a Noonan syndrome
